Purine Ribonucleoside Monophosphate Catabolic Process (GO:0009169)
Homo sapiens, Enrichr library GO Biological Process 2026

Set type: genes annotated to a Gene Ontology biological process
Resource: http://www.geneontology.org/

Genes (10):
AMPD3, HPRT1, NT5C, NT5C1A, NT5C2, NT5E, NT5M, PNP, PRTFDC1, XDH
